cellular response to prostaglandin E stimulus
Macaca mulatta, Gene Ontology annotations

Any process that results in a change in state or activity of a cell (in terms of movement, secretion, enzyme production, gene expression, etc.) as a result of a prostagladin E stimulus.

Identifier: GO:0071380
Parent terms: is a response to prostaglandin E; is a cellular response to prostaglandin stimulus; is a cellular response to alcohol; is a cellular response to ketone
Aspect: biological process
Evidence codes: IBA biological aspect of ancestor; IEA electronic annotation

Genes annotated directly (2):
- PTGER2 (prostaglandin E receptor 2): involved in, IBA
- PTGER4 (prostaglandin E receptor 4): involved in, IBA

Genes annotated directly: involved in, IEA (7):
- ADCY6 (adenylate cyclase 6)
- AKAP8 (A-kinase anchoring protein 8)
- CCL19 (C-C motif chemokine ligand 19)
- CCL21 (C-C motif chemokine ligand 21)
- CCR7 (C-C motif chemokine receptor 7)
- SFRP1 (secreted frizzled related protein 1)
- TNFSF4 (TNF superfamily member 4)
